Phenotype: abnormal cell cycle arrest at mitotic G2/M phase transition following single cell division during nitrogen starvation
Species: Schizosaccharomyces pombe
Database: PomBase single-locus phenotype annotations
Description: A cellular process phenotype in which progression through the mitotic cell cycle is arrested at the mitotic G2/M phase transition, instead of the normal G1 phase, and after the cell undergoes one cell division instead of the normal two, when the cell is subject to nitrogen starvation.
Identifier: FYPO:0006850
Synonyms: abnormal cell cycle arrest at mitotic G2/M phase transition following single cell division during nitrogen depletion; abnormal cell cycle arrest at mitotic G2/M phase transition following single cell division during nitrogen deprivation; abnormal mitotic cell cycle arrest at mitotic G2/M phase transition following single cell division during nitrogen starvation; cell cycle arrest at mitotic G2/M phase transition following single cell division during nitrogen starvation; mitotic G2 phase arrest following single cell division during nitrogen starvation; one cell division prior to cell cycle arrest at mitotic G2/M phase transition during nitrogen starvation
Parent terms: is a abnormal cell cycle arrest at mitotic G2/M phase transition during nitrogen starvation

Genes whose perturbation gives this phenotype (1):
- pop1 (cullin 1 adaptor protein Pop1): pop1delta (deletion, Flow cytometry data) PMID:9472077
